Factor: mof (males absent on the first) (part 1 of 2)
Species: Drosophila melanogaster
Database: GTRD 18.06
Method: at least one ChIP-seq meta-cluster of the factor in the promoter, -1000 to +100 bp from the transcription start site

Bound genes (6792):
128up, 14-3-3epsilon, 14-3-3zeta, 140up, 4E-T, 5PtaseI, a10, a6, Aasdh, Aatf, Abca3, ABCB7, Abcd1, Abcd3, Abi, Abl, Abp1, abs, Ac78C, Acadvl, Acat1, Acat2, Acbp1, ACC, Ace,
Acf, achi, Ack, Acn, ACOX1, Acox3, acs, Acsl, Acsx1R, Acsx2, Act42A, Act5C, Actbeta, Actn, Actn3, ACXD, Acyp2, Ada, Ada2a, Ada2b, Ada3, Adar, Adat1, Adck1, Adck5,
ADD1, Adf1, Adi1, AdipoR, Adk2, Adk3, adp, Adsl, Adss, Aduk, Aef1, Afg3l2, aft, Afti, AGBE, ago, AGO1, Agpat1, Agpat2, Agpat3, Agpat4, Agps, agt, Agxt, Ahcy,
AhcyL1, AIMP1, AIMP2, AIMP3, ais, Ak2, Ak6, Akap200, akirin, Akr1B, Akt, Aladin, AlaRS, AlaRS-m, Alas, alc, Ald1, Aldh, Aldh-III, Aldh7A1, Alg-2, Alg1, Alg11, Alg12, Alg13,
Alg14, Alg2, Alg3, Alg7, Alg9, Alh, alien, ALiX, AlkB, Alms1a, Alp1, Alp12, alph, alpha-Cat, alpha-Catr, alpha-Est10, alpha-Est2, alpha-Est3, alpha-Man-Ia, alpha-Man-Ib, alpha-Man-IIa, alpha-Man-IIb, alpha-PheRS, alpha-Spec, alpha4GT1,
alphaCOP, alphaSnap, alphaTub84B, alphaTub84D, Alr, Als2, alt, Amacr, AMPdeam, Amph, AMPKalpha, amrt, amx, ana, ana1, ana2, ana3, Ance, anchor, angel, Ank, Ankle2, Ankrd49, anne, anox,
Anp, Ant2, AnxB11, AnxB9, Aos1, AP-1-2beta, AP-1gamma, AP-1mu, AP-1sigma, AP-2alpha, AP-2mu, Apc, APC10, Apc2, APC4, ApepP, aph-1, aPKC, Apl, apolpp, app, APP-BP1, Appl, Aprt, Aps,
apt, Apt1, Aptx, AQP, Arc42, Arf1, Arf4, Arf6, ArfGAP1, ArfGAP3, Arfip, Arfrp1, Argk2, Arglu1, Argp, ArgRS, ArgRS-m, ari-1, ari-2, Arl1, Arl2, Arl4, Arl5, Arl6IP1, Arl8,
arm, armi, Arms, Arp1, Arp10, Arp2, Arp3, Arp5, Arp53D, Arp6, Arp8, Arpc1, Arpc2, Arpc3A, Arpc3B, Arpc4, Arpc5, arr, Ars2, Art1, Art3, Art4, Art7, Art8, Arts,
Arv1, arx, Asap, Asator, Asciz, asf1, ash1, ash2, Ask1, asl, AsnRS, AsnRS-m, AsnS, asp, Asph, ASPP, AspRS, AspRS-m, asrij, asRNA:CR42254, asRNA:CR42547, asRNA:CR42871, asRNA:CR43425, asRNA:CR43463, asRNA:CR43467,
asRNA:CR43469, asRNA:CR43470, asRNA:CR43609, asRNA:CR43730, asRNA:CR43786, asRNA:CR43824, asRNA:CR43864, asRNA:CR43933, asRNA:CR44019, asRNA:CR44029, asRNA:CR44031, asRNA:CR44053, asRNA:CR44067, asRNA:CR44107, asRNA:CR44168, asRNA:CR44169, asRNA:CR44291, asRNA:CR44367, asRNA:CR44368, asRNA:CR44381, asRNA:CR44416, asRNA:CR44431, asRNA:CR44653, asRNA:CR44690, asRNA:CR44793,
asRNA:CR44807, asRNA:CR44843, asRNA:CR44850, asRNA:CR44866, asRNA:CR44960, asRNA:CR44962, asRNA:CR44969, asRNA:CR44972, asRNA:CR44982, asRNA:CR44987, asRNA:CR44989, asRNA:CR45000, asRNA:CR45008, asRNA:CR45009, asRNA:CR45121, asRNA:CR45142, asRNA:CR45162, asRNA:CR45175, asRNA:CR45257, asRNA:CR45264, asRNA:CR45479, asRNA:CR45481, asRNA:CR45525, asRNA:CR45612, asRNA:CR45620,
asRNA:CR45663, asRNA:CR45714, asRNA:CR45806, asRNA:CR45828, asRNA:CR45873, asRNA:CR45874, asRNA:CR45891, asRNA:CR45895, asRNA:CR45912, asRNA:CR45925, asRNA:CR45928, asRNA:CR45929, asRNA:CR46005, asRNA:CR46029, asRNA:CR46070, asRNA:CR46082, asRNA:CR46104, asRNA:CR46107, asRNA:CR46262, asRNA:CR46263, ast, AstA-R1, asun, Asx, Atac1,
Atac2, Atac3, Atat, ATbp, Ate1, Atf6, Atg1, Atg12, Atg13, Atg14, Atg16, Atg17, Atg18a, Atg18b, Atg2, Atg3, Atg4b, Atg5, Atg6, Atg8a, Atg9, ath, atl, atms, Atox1,
ATP6AP2, ATP7, ATP8A, Atpalpha, ATPCL, ATPsynB, ATPsynbeta, ATPsynC, ATPsynCF6, ATPsynD, ATPsyndelta, ATPsynE, ATPsynF, ATPsynG, ATPsyngamma, ATPsynO, Atu, Atx2, Atxn7, aub, aurA, aurB, aus, aux, ave,
Aven, awd, Axn, Axs, Axud1, az2, B4, B52, babo, baf, bai, Baldspot, ball, bam, Bap111, Bap170, Bap55, Bap60, barc, bark, barr, baz, bbc, BBIP1, BBS1,
bbx, bc10, BCAS2, Bcat, bcd, bchs, BckdhA, BckdhB, BCL7-like, bcn92, Bcs1, Bdbt, bdg, Bdp1, bdwf, BEAF-32, beag, beat-Ia, bel, Bem46, ben, Best1, Best2, Bet1, Bet3,
Bet5, beta'COP, beta-Man, beta-PheRS, beta-Spec, beta3GalTII, beta4GalNAcTA, beta4GalNAcTB, beta4GalT7, betaCOP, betaggt-I, betaGlu, betaTub56D, BG642312, Bgb, bgcn, BHD, Bhmt, BI-1, bic, BicD, Bicra, bif, BigH1, bigmax,
Bin1, Bka, blanks, Blm, Blos1, Blos2, Blos3, Blos4, blot, blp, blw, Bmcp, bmm, BNIP3, boca, bocks, BOD1, Boh1, Boh2, boi, bol, bon, bonsai, Boot, BORCS5,
BORCS6, BORCS7, borr, botv, BoYb, Br140, brat, Brca2, Brd7-9, Brd8, Bre1, Brf, brm, Brms1, brn, Bro, Brr2, Bruce, brun, brv3, BRWD3, bs, bsd, bsf, Bsg,
bsk, BTBD9, BtbVII, BthD, Btk, btn, Btnd, btz, Bub1, Bub3, BubR1, Buffy, bug, Bug22, BuGZ, Bulli, bun, bur, bves, bwa, Bx, Bx42, bys, c(2)M, c(3)G,
c11.1, c12.1, c12.2, C3G, ca, CaBP1, cac, cact, cactin, Cadps, Caf1-105, Caf1-180, Caf1-55, cag, CAHbeta, cal1, CalpA, CalpB, Calr, Cals, caly, CaMKI, CaMKII, cana, CanB,
CanB2, Cand1, Cap-D2, Cap-G, Cap-H2, Caper, Capr, capt, car, CASK, casp, Cat, cathD, cav, caz, cbc, Cbl, Cbp20, Cbp80, Cbs, Ccdc114, CCDC53, Ccdc58, Ccdc85, CCHa1-R,
Cchl, Ccm3, Ccs, CCT1, CCT2, CCT3, CCT4, CCT5, CCT6, CCT7, CCT8, Ccz1, CD98hc, CDase, Cdc14, Cdc16, Cdc27, Cdc2rk, Cdc37, Cdc42, Cdc45, Cdc5, Cdc50, Cdc6, Cdc7,
Cdep, CdGAPr, cdi, Cdk1, Cdk12, Cdk2, CDK2AP1, Cdk4, Cdk7, Cdk8, Cdk9, cdm, Cds, Ced-12, ced-6, Cen, CenB1A, CenG1A, Cenp-C, Cep135, Cep164, Cep89, Cep97, Cerk, cert,
cerv, Cf2, Cfp1, Cftr, cg, CG10011, CG10026, CG10038, CG10053, CG10055, CG10068, CG10077, CG10098, CG10137, CG10139, CG10147, CG10151, CG10165, CG10171, CG10177, CG10194, CG10195, CG10214, CG10222, CG10232,
CG1024, CG10254, CG10265, CG10274, CG10283, CG10286, CG10321, CG10324, CG10332, CG10333, CG10336, CG10338, CG10340, CG10341, CG10343, CG10347, CG10353, CG10366, CG10375, CG10376, CG10383, CG10395, CG10405, CG10413, CG10417,
CG10418, CG10428, CG10431, CG10433, CG10435, CG10444, CG10445, CG10462, CG10465, CG10466, CG10467, CG10470, CG10492, CG10494, CG10512, CG10516, CG10543, CG10555, CG10561, CG10565, CG10576, CG10581, CG10584, CG10600, CG10602,
CG10616, CG10628, CG10631, CG10638, CG10646, CG10669, CG10674, CG10681, CG10731, CG10738, CG1074, CG10747, CG10802, CG10803, CG10804, CG10809, CG10859, CG10866, CG10874, CG10898, CG10903, CG10904, CG10907, CG10914, CG10916,
CG10931, CG10936, CG10947, CG10948, CG10949, CG10958, CG10959, CG10962, CG10973, CG10979, CG10984, CG11007, CG1103, CG11030, CG11035, CG11044, CG1105, CG11050, CG11052, CG11076, CG11089, CG11095, CG11109, CG11122, CG11123,
CG11125, CG11127, CG11141, CG11151, CG11164, CG11168, CG11170, CG11178, CG11180, CG11200, CG11247, CG11248, CG11257, CG11263, CG11267, CG11307, CG11333, CG11334, CG11342, CG11357, CG11360, CG11362, CG11367, CG11396, CG11398,
CG11403, CG11409, CG11413, CG11414, CG11417, CG1142, CG11436, CG11444, CG11454, CG11456, CG11474, CG11504, CG11523, CG11537, CG11555, CG11560, CG11563, CG11583, CG11586, CG11593, CG11596, CG11597, CG11601, CG11608, CG1161,
CG11617, CG11638, CG11655, CG11658, CG11674, CG11679, CG11686, CG11694, CG11695, CG11696, CG11699, CG11700, CG11710, CG11714, CG1172, CG11722, CG11723, CG11737, CG11755, CG11756, CG11777, CG11779, CG11788, CG11791, CG11807,
CG11808, CG11811, CG11815, CG11825, CG11828, CG11839, CG11857, CG11858, CG11882, CG11885, CG11902, CG11920, CG11927, CG11961, CG11964, CG11970, CG11975, CG11980, CG11983, CG11986, CG11999, CG12010, CG12012, CG12016, CG12024,
CG12025, CG12054, CG12065, CG12075, CG12081, CG12084, CG12091, CG12093, CG12096, CG12099, CG12104, CG12107, CG12112, CG12118, CG12121, CG12123, CG12128, CG12129, CG12134, CG12155, CG12159, CG12171, CG12177, CG12182, CG12194,
CG12204, CG12213, CG12219, CG12236, CG12237, CG12241, CG12253, CG12259, CG1227, CG12288, CG12299, CG12301, CG12316, CG12320, CG12321, CG12325, CG1233, CG12341, CG12343, CG1236, CG12375, CG12379, CG12384, CG1239, CG12391,
CG12395, CG12499, CG12520, CG12547, CG12567, CG12576, CG12608, CG12617, CG1265, CG12659, CG12698, CG12702, CG1271, CG12713, CG12728, CG12746, CG1275, CG12773, CG12783, CG12795, CG12811, CG12818, CG12848, CG12849, CG12851,
CG12863, CG12868, CG12877, CG12883, CG12895, CG12909, CG12920, CG12929, CG12935, CG12942, CG12945, CG12948, CG12974, CG12986, CG12991, CG13001, CG13005, CG13014, CG13016, CG13018, CG13032, CG13045, CG1307, CG13084, CG13086,
CG13088, CG1309, CG13096, CG13097, CG13123, CG13126, CG13148, CG13151, CG1316, CG1317, CG13170, CG13177, CG13185, CG13192, CG13197, CG13204, CG13220, CG13248, CG13284, CG13295, CG13319, CG13326, CG13334, CG13339, CG13344,
CG13364, CG13365, CG13367, CG13373, CG13380, CG13384, CG13390, CG13392, CG13398, CG13430, CG1344, CG13445, CG13484, CG13501, CG13531, CG1354, CG13551, CG13560, CG13585, CG13599, CG1360, CG13601, CG13603, CG13605, CG13609,
CG13623, CG13625, CG13630, CG13667, CG13671, CG13689, CG13690, CG13692, CG13698, CG13707, CG1371, CG13742, CG13748, CG13751, CG13766, CG13775, CG13784, CG13806, CG13807, CG13850, CG13876, CG13887, CG13893, CG13896, CG13901,
CG13912, CG13917, CG13919, CG13926, CG13933, CG13937, CG13949, CG13955, CG13982, CG13994, CG14005, CG14036, CG14043, CG1407, CG14073, CG14074, CG14079, CG14085, CG14100, CG14102, CG14104, CG14130, CG14135, CG1416, CG14174,
CG14182, CG14186, CG14194, CG14196, CG14200, CG14207, CG14210, CG14212, CG14220, CG14223, CG14227, CG14229, CG14230, CG14232, CG14244, CG14252, CG14270, CG14275, CG14285, CG14286, CG14292, CG14294, CG14312, CG14314, CG14321,
CG14322, CG14339, CG14352, CG14355, CG1440, CG14401, CG14408, CG14411, CG14414, CG14435, CG14440, CG14441, CG14442, CG14450, CG14451, CG14464, CG14478, CG14480, CG14483, CG14543, CG14545, CG14561, CG14562, CG14609, CG14610,
CG14615, CG14618, CG14621, CG1463, CG14630, CG14635, CG14641, CG14645, CG14646, CG14647, CG14650, CG14657, CG14664, CG14667, CG14671, CG14683, CG14693, CG14696, CG14710, CG14711, CG14712, CG14715, CG14722, CG14757, CG14762,
CG14764, CG14767, CG14787, CG14795, CG14803, CG14805, CG14810, CG14817, CG14818, CG14829, CG14852, CG1486, CG14860, CG14864, CG14882, CG14883, CG14903, CG1492, CG14965, CG14966, CG14968, CG14969, CG14971, CG14985, CG14990,
CG14995, CG15011, CG15012, CG15014, CG15019, CG15024, CG15025, CG15027, CG1503, CG15073, CG15083, CG15084, CG15098, CG15099, CG15107, CG15111, CG15117, CG15118, CG15120, CG1513, CG15141, CG15160, CG15208, CG15211, CG15213,
CG1523, CG15237, CG15247, CG15279, CG1529, CG15308, CG15317, CG1532, CG15343, CG15356, CG15362, CG15375, CG15386, CG15387, CG15390, CG15412, CG1542, CG15432, CG15435, CG15439, CG15443, CG15445, CG15456, CG15465, CG15484,
CG15514, CG15517, CG15525, CG15528, CG15530, CG15533, CG15535, CG15536, CG15544, CG15561, CG15601, CG15629, CG15643, CG15653, CG15701, CG1571, CG15715, CG15717, CG15739, CG15741, CG15742, CG15743, CG15747, CG1575, CG15754,
CG15760, CG15767, CG15771, CG1578, CG15812, CG15814, CG15818, CG1582, CG15824, CG15877, CG15891, CG15892, CG15912, CG15914, CG15916, CG1598, CG1602, CG1603, CG1607, CG1620, CG1622, CG1628, CG1632, CG1635, CG1636,
CG1637, CG1640, CG1647, CG1648, CG1662, CG1663, CG16700, CG1671, CG16711, CG16717, CG16721, CG16736, CG1677, CG16787, CG16790, CG16812, CG16863, CG16865, CG16868, CG16888, CG16890, CG16896, CG16903, CG16935, CG16952,
CG16972, CG16974, CG16986, CG17002, CG17019, CG1703, CG17065, CG17068, CG17078, CG17110, CG17127, CG17129, CG17141, CG17145, CG17162, CG17163, CG17168, CG17186, CG17187, CG17202, CG17207, CG17219, CG17221, CG17230, CG17233,
CG17249, CG17260, CG17266, CG17271, CG17272, CG17292, CG17294, CG17327, CG17328, CG17343, CG17364, CG1737, CG17375, CG1738, CG17385, CG17486, CG17490, CG17493, CG1750, CG17508, CG17528, CG17544, CG17562, CG17568, CG17574,
CG17593, CG17597, CG17598, CG17600, CG17612, CG17625, CG1764, CG17648, CG17658, CG17660, CG17681, CG17683, CG17712, CG17717, CG17721, CG17726, CG17734, CG17746, CG17754, CG17768, CG17776, CG17807, CG17816, CG17834, CG17841,
CG1785, CG17855, CG17883, CG1789, CG1792, CG17977, CG17982, CG17985, CG17996, CG18004, CG1801, CG18011, CG18048, CG18081, CG18094, CG1812, CG18130, CG18170, CG18178, CG18213, CG1824, CG18259, CG18262, CG1827, CG18273,
CG18278, CG18324, CG18343, CG1835, CG1840, CG18418, CG18428, CG1847, CG18476, CG18508, CG18528, CG18549, CG18586, CG18596, CG18659, CG18661, CG18731, CG18749, CG18764, CG18766, CG18809, CG18870, CG1896, CG1902, CG1907,
CG1910, CG1927, CG1943, CG1951, CG1965, CG1971, CG1983, CG1998, CG2003, CG2004, CG2006, CG2017, CG2059, CG2061, CG2063, CG2076, CG2100, CG2116, CG2120, CG2124, CG2126, CG2129, CG2147, CG2162, CG2182,
CG2186, CG2200, CG2201, CG2202, CG2211, CG2217, CG2218, CG2224, CG2225, CG2246, CG2247, CG2256, CG2258, CG2260, CG2310, CG2321, CG2493, CG2519, CG2540, CG2604, CG2608, CG2611, CG2614, CG2617, CG2656,
CG2685, CG2691, CG2694, CG2698, CG2701, CG2712, CG2747, CG2765, CG2767, CG2790, CG2794, CG2811, CG2818, CG2852, CG2875, CG2887, CG2889, CG2906, CG2909, CG2915, CG2921, CG2924, CG2926, CG2931, CG2938,
CG2972, CG2991, CG2993, CG30001, CG30010, CG30015, CG30016, CG30020, CG30059, CG30076, CG3008, CG3009, CG30094, CG30096, CG30100, CG30103, CG30105, CG30109, CG30120, CG30122, CG30156, CG30159, CG30161, CG30183, CG3021,
CG30291, CG3032, CG30338, CG30344, CG30349, CG30373, CG30379, CG3038, CG30380, CG30383, CG30389, CG30392, CG30394, CG3040, CG30414, CG30423, CG30427, CG30428, CG3045, CG30467, CG30484, CG30491, CG30496, CG3061, CG3065,
CG3071, CG3085, CG31021, CG31036, CG3104, CG31041, CG31064, CG3107, CG31075, CG31100, CG31106, CG31109, CG31111, CG31122, CG31125, CG31126, CG31141, CG31156, CG31195, CG31220, CG31223, CG31224, CG31229, CG31249, CG31251,
CG31278, CG31279, CG31301, CG31342, CG31344, CG31360, CG31365, CG31368, CG31381, CG31388, CG31441, CG31457, CG31460, CG31495, CG31510, CG31516, CG31523, CG31550, CG3156, CG31601, CG31626, CG3163, CG31635, CG31637, CG31638,
CG3165, CG31650, CG31678, CG31688, CG31689, CG31715, CG31717, CG31729, CG31743, CG31751, CG31759, CG3176, CG31776, CG31789, CG31798, CG31800, CG31810, CG31821, CG3184, CG31855, CG31875, CG31886, CG31898, CG31908, CG31915,
CG31917, CG31922, CG31928, CG31937, CG31955, CG31957, CG31974, CG3198, CG31998, CG32017, CG32022, CG32061, CG32066, CG32069, CG32075, CG32091, CG32095, CG32099, CG32100, CG32107, CG32109, CG32112, CG32115, CG32147, CG32161,
CG32176, CG32195, CG32202, CG32221, CG3223, CG3224, CG32243, CG3225, CG3226, CG32262, CG32263, CG32264, CG32267, CG32276, CG32280, CG32301, CG32313, CG32318, CG32344, CG32409, CG32425, CG32428, CG32436, CG32440, CG32448,
CG32452, CG32473, CG32483, CG32486, CG32500, CG3253, CG32533, CG32536, CG32537, CG32547, CG32554, CG32573, CG32576, CG32579, CG32590, CG32599, CG32625, CG32638, CG32640, CG32647, CG32679, CG32700, CG32706, CG32708, CG32756,
CG32767, CG3277, CG32772, CG32801, CG32808, CG3281, CG32812, CG32814, CG32832, CG32856, CG3294, CG33017, CG33062, CG3308, CG3309, CG33090, CG33093, CG33095, CG33096, CG33107, CG33111, CG33116, CG33144, CG33155, CG33158,
CG33169, CG33170, CG33177, CG33203, CG33217, CG33228, CG33229, CG33230, CG33272, CG33290, CG33298, CG33303, CG33307, CG33331, CG33332, CG3335, CG3337, CG3342, CG33453, CG33465, CG33474, CG33493, CG33494, CG33506, CG33514,
CG33523, CG3356, CG3358, CG33626, CG33632, CG33635, CG33672, CG33679, CG3368, CG33695, CG33722, CG33774, CG33791, CG33792, CG3386, CG33932, CG33941, CG33947, CG33958, CG33981, CG33995, CG34001, CG34002, CG34005, CG34012,
CG34015, CG3402, CG34033, CG34039, CG34054, CG3407, CG3408, CG34116, CG34117, CG34125, CG34126, CG34132, CG34133, CG34140, CG34150, CG34159, CG34163, CG34164, CG34174, CG34183, CG34195, CG34199, CG3420, CG34200, CG34203,
CG34210, CG34213, CG34228, CG34229, CG34231, CG34242, CG34250, CG34253, CG34284, CG34288, CG34290, CG34293, CG34299, CG3430, CG34308, CG34310, CG34313, CG34315, CG34316, CG34323, CG34334, CG3434, CG34345, CG34348, CG34355,
CG3436, CG3437, CG34376, CG34396, CG34408, CG34434, CG34447, CG3448, CG3500, CG3505, CG3511, CG3520, CG3527, CG3529, CG3534, CG3548, CG3552, CG3556, CG3558, CG3566, CG3568, CG3587, CG3589, CG3594, CG3609,
CG3618, CG3625, CG3626, CG3631, CG3632, CG3634, CG3638, CG3651, CG3652, CG3662, CG3663, CG3698, CG3702, CG3704, CG3726, CG3732, CG3735, CG3740, CG3744, CG3748, CG3760, CG3764, CG3776, CG3777, CG3792,
CG3793, CG3803, CG3808, CG3815, CG3817, CG3847, CG3857, CG3860, CG3862, CG3894, CG3902, CG3907, CG3909, CG3918, CG40045, CG40191, CG4022, CG40228, CG4036, CG4041, CG4042, CG40472, CG4049, CG4069, CG4074,
CG4080, CG4098, CG4101, CG41099, CG41128, CG4119, CG41378, CG4174, CG4186, CG4199, CG4210, CG42232, CG42233, CG42238, CG42239, CG42245, CG42258, CG42260, CG42268, CG42271, CG4230, CG42304, CG42306, CG42307, CG42324,
CG42336, CG42340, CG42353, CG42360, CG42361, CG42362, CG42363, CG42365, CG42371, CG42372, CG42374, CG42376, CG42379, CG4238, CG42380, CG42381, CG42382, CG4239, CG42391, CG42445, CG42455, CG42488, CG42495, CG42496, CG42497,
CG42500, CG42512, CG42516, CG42518, CG42526, CG42535, CG42536, CG42542, CG42553, CG42554, CG42557, CG42558, CG42564, CG42565, CG42568, CG42588, CG4259, CG42613, CG42637, CG42671, CG42676, CG42680, CG4269, CG42699, CG42700,
CG42711, CG42714, CG42724, CG42726, CG42727, CG42740, CG42748, CG42788, CG42806, CG4281, CG42810, CG42813, CG4282, CG42832, CG42833, CG42837, CG4287, CG4291, CG4293, CG4294, CG4297, CG43062, CG43066, CG43072, CG43078,
CG43088, CG43102, CG4313, CG43155, CG43163, CG4318, CG43191, CG43210, CG43229, CG43273, CG43293, CG43295, CG43316, CG43317, CG4332, CG43322, CG43342, CG43345, CG43346, CG43367, CG4338, CG4360, CG43658, CG43736, CG43737,
CG43739, CG43783, CG43844, CG43867, CG43886, CG4390, CG43954, CG44000, CG44001, CG44002, CG4404, CG44088, CG44194, CG4424, CG44242, CG44249, CG44286, CG44303, CG4440, CG4452, CG44532, CG4455, CG4459, CG4476, CG44774,
CG44838, CG4497, CG4502, CG45049, CG45060, CG45069, CG45085, CG45086, CG45088, CG45089, CG45099, CG45100, CG45101, CG4511, CG4537, CG4553, CG4554, CG4558, CG4570, CG4572, CG4592, CG4593, CG4596, CG4598, CG4610,
CG4611, CG4612, CG4615, CG4617, CG4619, CG4622, CG4627, CG46280, CG46281, CG46303, CG46311, CG46312, CG46320, CG4645, CG4658, CG4676, CG4678, CG4679, CG4686, CG4707, CG4709, CG4730, CG4743, CG4751, CG4789,
CG4806, CG4820, CG4822, CG4839, CG4853, CG4854, CG4860, CG4866, CG4872, CG4880, CG4882, CG4884, CG4887, CG4896, CG4911, CG4927, CG4942, CG4949, CG4951, CG4953, CG4968, CG4970, CG4972, CG4975, CG4984,
CG4991, CG5003, CG5004, CG5013, CG5021, CG5026, CG5033, CG5039, CG5056, CG5068, CG5080, CG5087, CG5098, CG5104, CG5112, CG5114, CG5116, CG5126, CG5131, CG5149, CG5174, CG5180, CG5181, CG5188, CG5196,
CG5199, CG5214, CG5235, CG5245, CG5262, CG5273, CG5274, CG5276, CG5281, CG5290, CG5292, CG5323, CG5327, CG5339, CG5346, CG5355, CG5359, CG5377, CG5382, CG5390, CG5412, CG5439, CG5445, CG5446, CG5447,
CG5478, CG5498, CG5500, CG5504, CG5510, CG5515, CG5516, CG5532, CG5535, CG5543, CG5554, CG5555, CG5568, CG5569, CG5592, CG5611, CG5641, CG5645, CG5646, CG5653, CG5664, CG5674, CG5676, CG5708, CG5715,
CG5721, CG5726, CG5727, CG5731, CG5742, CG5746, CG5757, CG5758, CG5767, CG5776, CG5787, CG5793, CG5800, CG5805, CG5808, CG5815, CG5823, CG5828, CG5846, CG5861, CG5877, CG5880, CG5885, CG5886, CG5902,
CG5913, CG5916, CG5934, CG5946, CG5961, CG5973, CG5986, CG5989, CG6005, CG6013, CG6015, CG6023, CG6028, CG6040, CG6051, CG6066, CG6073, CG6083, CG6094, CG6106, CG6144, CG6153, CG6154, CG6171, CG6178,
CG6179, CG6180, CG6191, CG6195, CG6204, CG6230, CG6236, CG6254, CG6276, CG6282, CG6294, CG6299, CG6321, CG6324, CG6325, CG6340, CG6345, CG6409, CG6418, CG6420, CG6421, CG6425, CG6428, CG6429, CG6443,
CG6454, CG6465, CG6470, CG6479, CG6511, CG6550, CG6565, CG6567, CG6574, CG6583, CG6602, CG6607, CG6610, CG6621, CG6638, CG6650, CG6654, CG6659, CG6664, CG6674, CG6685, CG6686, CG6689, CG6693, CG6695,
CG6700, CG6701, CG6707, CG6712, CG6724, CG6726, CG6729, CG6761, CG6766, CG6769, CG6788, CG6791, CG6805, CG6813, CG6833, CG6843, CG6845, CG6878, CG6885, CG6923, CG6928, CG6933, CG6937, CG6961, CG6962,
CG6966, CG6983, CG6984, CG7006, CG7011, CG7024, CG7025, CG7029, CG7044, CG7049, CG7065, CG7071, CG7083, CG7099, CG7101, CG7110, CG7115, CG7120, CG7130, CG7133, CG7137, CG7139, CG7148, CG7156, CG7166,
CG7168, CG7182, CG7183, CG7202, CG7208, CG7215, CG7218, CG7220, CG7222, CG7227, CG7231, CG7239, CG7246, CG7272, CG7275, CG7289, CG7322, CG7326, CG7332, CG7341, CG7367, CG7369, CG7376, CG7379, CG7382,
CG7386, CG7394, CG7407, CG7408, CG7420, CG7430, CG7453, CG7457, CG7460, CG7483, CG7484, CG7488, CG7492, CG7506, CG7509, CG7518, CG7519, CG7523, CG7536, CG7544, CG7546, CG7550, CG7556, CG7564, CG7565,
CG7568, CG7582, CG7600, CG7601, CG7611, CG7639, CG7646, CG7650, CG7655, CG7656, CG7685, CG7692, CG7706, CG7707, CG7728, CG7730, CG7739, CG7741, CG7744, CG7745, CG7747, CG7755, CG7766, CG7772, CG7785,
CG7789, CG7791, CG7800, CG7806, CG7810, CG7824, CG7840, CG7849, CG7857, CG7872, CG7878, CG7879, CG7881, CG7889, CG7903, CG7914, CG7920, CG7943, CG7945, CG7950, CG7963, CG7966, CG7970, CG7974, CG7985,
CG7987, CG7988, CG7997, CG8001, CG8003, CG8004, CG8010, CG8026, CG8031, CG8032, CG8036, CG8043, CG8046, CG8060, CG8064, CG8067, CG8079, CG8087, CG8089, CG8093, CG8097, CG8128, CG8132, CG8135, CG8142,
CG8149, CG8152, CG8155, CG8159, CG8173, CG8176, CG8187, CG8188, CG8195, CG8197, CG8202, CG8204, CG8206, CG8209, CG8230, CG8237, CG8243, CG8249, CG8272, CG8281, CG8289, CG8298, CG8300, CG8306, CG8312,
CG8314, CG8319, CG8320, CG8321, CG8323, CG8326, CG8353, CG8360, CG8366, CG8372, CG8379, CG8388, CG8389, CG8399, CG8401, CG8405, CG8414, CG8420, CG8441, CG8460, CG8461, CG8475, CG8478, CG8490, CG8500,
CG8507, CG8516, CG8520, CG8526, CG8531, CG8545, CG8569, CG8578, CG8607, CG8611, CG8613, CG8617, CG8620, CG8635, CG8642, CG8661, CG8668, CG8671, CG8675, CG8677, CG8679, CG8726, CG8728, CG8745, CG8765,
CG8768, CG8777, CG8778, CG8788, CG8814, CG8818, CG8833, CG8834, CG8837, CG8839, CG8841, CG8858, CG8860, CG8861, CG8891, CG8892, CG8908, CG8915, CG8924, CG8927, CG8929, CG8939, CG8944, CG8950, CG8993,
CG9003, CG9004, CG9008, CG9018, CG9030, CG9044, CG9062, CG9067, CG9068, CG9084, CG9107, CG9114, CG9123, CG9132, CG9135, CG9147, CG9150, CG9154, CG9166, CG9171, CG9175, CG9205, CG9213, CG9215, CG9231,
CG9240, CG9281, CG9286, CG9300, CG9302, CG9304, CG9328, CG9330, CG9331, CG9344, CG9346, CG9356, CG9380, CG9386, CG9391, CG9393, CG9399, CG9406, CG9410, CG9426, CG9427, CG9467, CG9471, CG9485, CG9515,
CG9536, CG9577, CG9578, CG9581, CG9586, CG9588, CG9590, CG9609, CG9626, CG9630, CG9636, CG9641, CG9643, CG9662, CG9663, CG9667, CG9674, CG9705, CG9706, CG9727, CG9752, CG9775, CG9776, CG9784, CG9795,
CG9799, CG9801, CG9839, CG9849, CG9853, CG9855, CG9875, CG9886, CG9890, CG9902, CG9915, CG9917, CG9920, CG9921, CG9922, CG9933, CG9945, CG9948, CG9951, CG9953, CG9961, CG9967, CG9986, CG9988, CG9992,
Charon, chb, Chc, Chchd2, Chchd3, Chd1, Chd3, CheA56a, CheB42c, CheB93a, CheB93b, Chi, chic, chico, chif, ChLD3, chm, Chmp1, CHMP2B, chn, CHOp24, Chpf, Chrac-14, Chrac-16, Cht11,
Cht2, Cht8, CIA30, Ciao1, CIAPIN1, cib, cic, cid, cin, cindr, Cip4, Cirl, Cisd2, Ciz1, ck, CkIalpha, CkIIalpha, CkIIalpha-i1, CkIIalpha-i3, CkIIbeta, ckn, Cks30A, Cks85A, cl, Clamp,
Claspin, Clbn, Clc, ClC-b, ClC-c, Clic, CLIP-190, Clp, ClpP, ClpX, CLS, clt, clu, cm, cmb, cmet, Cmpk, Cmtr1, cn, cN-IIIB, Cnb, CNBP, cnc, Cnep1r2, cni,
cnir, cnn, cno, Cnot4, CNPYb, Cnx99A, Coa7, Coa8, Cog1, Cog2, Cog3, Cog4, Cog6, Cog7, coil, cold, colt, comt, Cont, conu, conv, Coprox, Coq2, Coq3, Coq4,
Coq5, Coq6, Coq7, Coq8, Coq9, CoRest, Corin, corn, coro, corolla, cort, Cortactin, cos, Cox10, Cox11, Cox17, COX4, COX5A, COX5B, COX6B, COX7A, COX7AL, COX7AL2, COX7B, COX7C,
COX8, Cp110, Cp190, cpa, cpb, Cpes, cpo, Cpr, Cpr47Ee, Cpr60D, Cpsf100, Cpsf160, Cpsf6, Cpsf73, CPT2, CR11386, CR14033, CR14117, CR15345, CR18166, CR18217, CR31032, CR33221, CR33222, CR33318,
CR33319, CR40190, CR42875, CR43142, CR43158, CR43240, CR43361, CR43670, CR43671, CR43727, CR44383, CR45033, CR45315, Crag, CRAT, crb, crc, CrebB, Creld, CRIF, crim, Crk, crm, crn, crok,
crol, CROT, crp, crq, Crtc, Cse1, Csk, Csl4, CSN1b, CSN3, CSN4, CSN5, CSN6, CSN7, CSN8, Csp, CstF50, CstF64, csul, csw, cta, CtBP, CTCF, Ctf4, CtIP,
Ctl2, ctp, Ctr1A, Ctr1B, Ctr9, ctrip, CtsB, CtsF, CtsK1, CtsL1, CtsL4, Ctu1, Ctu2, Cubn2, cue, cuff, Cul1, Cul2, Cul3, Cul4, Cul5, Cul6, cutlet, cv, cv-d,
Cwc25, cyc, CycA, CycB, CycB3, CycC, CycD, CycE, CycG, CycH, CycK, CycT, CycY, Cyfip, CYLD, Cyp1, Cyp12b2, Cyp12c1, Cyp28c1, cyp33, Cyp40, Cyp4ae1, Cyp6a16, Cyp6a22, Cyp6u1,
cype, Cypl, cyr, CysRS, CysRS-m, cyst, Cyt-b5, Cyt-c-p, Cyt-c1, D1, D12, D19A, D19B, d4, da, DAAM, Daao1, Dab, dachs, Dad1, daed, dah, dao, Dap160, dare,
Dark, Daxx, Dbct, dbe, dbo, Dbp21E2, Dbp45A, Dbp73D, Dbp80, DCAF12, Dci, dco, Dcp-1, DCP1, DCP2, Dcps, Dcr-2, DCTN1-p150, DCTN2-p50, DCTN3-p24, DCTN4-p62, DCTN5-p25, DCTN6-p27, Dd, Ddrgk1,
Ddx1, Ddx56, Deaf1, Debcl, defl, Dek, del, deltaCOP, Den1, DENR, Der-1, Der-2, Dera, Desat1, Det, Df31, Dg, Dgat2, Dgkepsilon, dgo, Dgp-1, dgrn, dgt1, dgt2, dgt3,
dgt4, dgt5, dgt6, Dh44, Dhc36C, Dhc64C, dhd, Dhdds, Dhfr, Dhod, DhpD, Dhpr, Dhps, Dhx15, dia, Diap1, Diap2, didum, Diedel, dikar, Dim1, Dip-B, Dip-C, DIP-epsilon, DIP-iota,
DIP1, DIP2, Dis3, Dis3l2, disp, dj-1beta, Dlc90F, dlg1, Dlg5, Dlic, Dlip1, Dlip2, Dlip3, Dlish, dlp, dlt, DMAP1, dmpd, dmrt93B, dmt, Dmtn, DnaJ-1, DnaJ-60, DNAlig1, DNAlig4,
dnk, dnt, Doa, dob, dock, dod, Dok, Dolk, dom, dome, dop, dor, Dora, dos, Dp, Dp1, dpa, Dpck, DPCoAC, Dph1, Dph2, Dph3, Dph4, Dpit47, Dpm1,
Dpm2, Dpm3, DppIII, dpr18, dpr19, dpr2, Dpy-30L1, Drak, Drat, dre4, Dredd, Dref, Drep2, Drep4, Drice, drk, Droj2, Dronc, drongo, drosha, Drp1, drpr, Drsl1, Drsl6, dsd,
dsh, Dsor1, Dsp1, dtn, Dtwd2, Duba, DUBAI, dup, Dus1, Dus2, Dus3, dUTPase, dwg, dx, Dyb, Dyrk2, Dyrk3, E(bx), E(Pc), e(r), E(var)3-9, e(y)2, e(y)2b, e(y)3, E(z),
E2f1, E2f2, ea, Eaf, Eaf6, eag, ear, eas, Eato, Eb1, ebi, ebo, ec, ecd, Echs1, eco, ECSIT, Edc3, Edem1, Edem2, Edg84A, EDTP, eEF1alpha1, eEF1alpha2, eEF1beta,
eEF1delta, eEF1gamma, eEF2, eEF5, Efa6, eff, Efr, egg, egh, egl, Eglp1, Egm, Eh, Ehbp1, eIF1, eIF1A, eIF2A, eIF2alpha, eIF2Balpha, eIF2Bbeta, eIF2Bdelta, eIF2Bepsilon, eIF2beta, eIF2Bgamma, eIF2D,
eIF3a, eIF3b, eIF3c, eIF3d1, eIF3e, eIF3f1, eIF3g1, eIF3h, eIF3i, eIF3j, eIF3k, eIF3l, eIF3m, eIF4A, eIF4B, eIF4E1, eIF4E6, eIF4EHP, eIF4G1, eIF4G2, eIF4H1, eIF5, eIF5B, eIF6, Eip63E,
Eip75B, Ekar, Elba2, elg1, elgi, elm, EloA, EloB, EloC, Elp1, Elp2, Elp3, Elp4, Elp5, Elys, ema, emb, EMC1, EMC10, EMC2A, EMC2B, EMC3, EMC4, EMC5, EMC6,
EMC7, EMC8-9, emei, EMRE, ena, enc, EndoA, EndoB, EndoG, EndoGI, endos, ENGase, Eno, enok, Enoph, ens, Ent1, Ent2, Eogt, Epg5, Eph, Ephrin, Epp, Eps-15, epsilonCOP,
Erasp, Ercc1, eRF1, eRF3, ergic53, Ero1L, ERp44, ERp60, ERR, esc, escl, Esyt2, Etfb, Etl1, Ets96B, Ets97D, Evi5, ewg, exd, Exd2, Exn, Exo70, Exo84, exu, ey,
f-cup, fab1, Fadd, faf, Faf2, Fak, fal, FAM21, Fam92, fan, Fancd2, FANCI, Fancl, Fancm, fand, Fas1, Fatp1, Fatp3, fax, FBgn0001974, FBgn0010812, FBgn0014002, FBgn0015393, FBgn0016080, FBgn0021818,
FBgn0022772, FBgn0025683, FBgn0026370, FBgn0027885, FBgn0028336, FBgn0028974, FBgn0029899, FBgn0030170, FBgn0030294, FBgn0031821, FBgn0031842, FBgn0032361, FBgn0032906, FBgn0033356, FBgn0033465, FBgn0034496, FBgn0035416, FBgn0035707, FBgn0035987, FBgn0036125, FBgn0036660, FBgn0036998, FBgn0036999, FBgn0037010, FBgn0037636
